protein K11-linked deubiquitination
Candidozyma auris, Gene Ontology annotations

A protein deubiquitination process in which a K11-linked ubiquitin chain, i.e. a polymer of ubiquitin formed by linkages between lysine residues at position 11 of the ubiquitin monomers, is removed from a protein.

Identifier: GO:0035871
Synonyms: protein K11-linked deubiquitinylation; protein K11-linked deubiquitylation
Parent terms: is a protein deubiquitination
Aspect: biological process
Evidence codes: IEA electronic annotation

Genes annotated directly (2):
- B9J08_003340: acts upstream of or within, IEA
- B9J08_003800: acts upstream of or within, IEA
